# helicase activity

Organism: Caenorhabditis elegans
Source: Gene Ontology annotations
Aspect: molecular function
Evidence codes: IBA biological aspect of ancestor; IEA electronic annotation

Catalysis of the reaction: ATP + H2O = ADP + phosphate, to drive the unwinding of a DNA or RNA helix.

Genes annotated directly: enables, IEA (19):
- dna-2 (DNA replication ATP-dependent helicase/nuclease DNA2)
- R03D7.2 (DNA2/NAM7 helicase-like C-terminal domain-containing protein)
- rcq-5 (ATP-dependent DNA helicase)
- mcm-3 (DNA replication licensing factor MCM3)
- smg-2 (Regulator of nonsense transcripts 1)
- rtel-1 (Regulator of telomere elongation helicase 1 homolog)
- C05C10.2 (DNA2/NAM7 helicase-like C-terminal domain-containing protein;putative ATP-dependent helicase C05C10.2)
- Y106G6D.5 (Helicase ATP-binding domain-containing protein)
- hzl-1 (DNA2/NAM7 helicase-like C-terminal domain-containing protein)
- znfx-1 (NFX1-type zinc finger-containing protein 1 homolog)
- dog-1 (Helicase ATP-binding domain-containing protein)
- wrn-1 (ATP-dependent helicase wrn-1)
- chl-1 (ATP-dependent DNA helicase chl-1)
- twnk-1 (SF4 helicase domain-containing protein)
- eri-7 (Enhanced RNAI (RNA interference))
- xpd-1 (General transcription and DNA repair factor IIH helicase subunit XPD)
- K02F3.12 (Putative ATP-dependent DNA helicase Q1)
- emb-4 (AAA_12 domain-containing protein;DNA2/NAM7 helicase-like C-terminal domain-containing protein;Intron-binding protein aquarius)
- him-6 (RecQ-like DNA helicase blm-1)

Genes annotated directly: enables, IBA (7):
- ddx-15 (Pre-mRNA-splicing factor ATP-dependent RNA helicase ddx-15;RNA helicase)
- ddx-35 (putative ATP-dependent RNA helicase DHX35 homolog)
- let-355 (RNA helicase)
- mog-4 (putative pre-mRNA-splicing factor ATP-dependent RNA helicase mog-4)
- rha-2 (Putative ATP-dependent RNA helicase rha-2)
- smgl-2 (ATP-dependent RNA helicase DHX34)
- ythc-2 (putative ATP-dependent RNA helicase spindle-E)

Further genes annotated to more specific terms (61):
B0511.6, C08F8.2, C11G6.2, C24H12.4, C46F11.4, cgh-1, chd-3, cku-70, cku-80, ddx-10, ddx-17, ddx-19, ddx-23, ddx-27, ddx-46, ddx-52, eif-4A3, F11C3.1, F33D11.10, F55F8.2, F57B9.3, glh-1, glh-2, glh-3, glh-4,
H20J04.4, hel-1, helq-1, inf-1, laf-1, mcm-2, mcm-4, mcm-5, mcm-6, mcm-7, mel-46, mog-1, mog-5, mtr-4, mut-14, pgl-1, pif-1, rde-12, rha-1, ruvb-1, ruvb-2, sacy-1, skih-2, smrc-1, snrp-200,
T19C9.10, T26G10.1, vbh-1, xpb-1, Y116F11A.1, Y52E8A.1, Y54G11A.3, Y55F3BR.1, Y94H6A.5, ZK512.2, ZK686.2

Identifier: GO:0004386
Synonyms: ATP-dependent helicase activity
Parent terms: is a nucleic acid conformation isomerase activity; is a catalytic activity, acting on a nucleic acid; is a ATP-dependent activity
Child terms with annotated genes: DNA helicase activity (33); RNA helicase activity (51)
